Organism: Homo sapiens
Source: Harmonizome dataset NURSA Protein Complexes
Set type: protein complex
Association: protein-protein complex associations by identification of protein in complex recovered using IP-MS
Measurement: protein complex by immuno-precipitation followed by mass spectrometry

Genes (73):
ACTG1, ALG3, ANKRD26, ARHGAP29, B3GLCT, C2CD3, CAMKV, CCT8, CEP19, CYP2E1, DCD, DDX17, DDX39A, DDX5, DGKA, DOCK9, DSG1, DSP, EEF1A1, EEF1A2, EEF1G, ESYT2, ETFRF1, FNDC11, FXR2,
HNRNPH1, HNRNPK, HRG, HSP90AA1, HSP90AB1, HSPA1B, HSPA2, HSPA5, HSPA6, HSPA8, IFT88, IGFBP3, KARS1, LOC644893, LYZ, MFN2, MYO18A, NBEA, NEFH, NUB1, NUCLEOLIN, PABIR1, PC, PCBP1, PDZD2,
PHC3, POF1B, POLDIP3, POLG2, RAB33B, RPL7, SERPINB12, SHROOM1, SLC25A5, SP110, SPACA7, TARDBP, TBC1D22B, TOP2A, TUBA1C, TUBA3E, TUBA4A, TUBB, TUBB2A, TUBB4B, TUBB6, VIM, XXYLT1

Gene set: BL5675 (ANKRD26)
